transverse myelitis
Danio rerio, Alliance of Genome Resources disease annotations

A myelitis that is characterized by a band-like sensation across the trunk of the body, with sensory changes below.

Identifier: DOID:0080743
Synonyms: acute transverse myelitis; Demyelinative Myelitis; Necrotizing Myelitis; Paraneoplastic Myelitis; Postinfectious Myelitis; Postvaccinal Myelitis
Parent terms: is a myelitis; is a Nervous System Paraneoplastic Syndromes; is a Demyelinating Autoimmune Diseases, CNS
Child terms with annotated genes: neuromyelitis optica (21)
Evidence codes: IEA electronic annotation

Associated genes (2):
- aqp4 (aquaporin 4): implicated via orthology, IEA based on AQP4 (Hsa)
- il6 (interleukin 6 (interferon, beta 2)): marker via orthology, IEA based on IL6 (Hsa)

Further genes annotated to more specific terms (19):
- cd59a (CD59 molecule (CD59 blood group) a)
- chia.1 (chitinase, acidic.1)
- chia.2 (chitinase, acidic.2)
- chia.3 (chitinase, acidic.3)
- chia.4 (chitinase, acidic.4)
- chia.5 (chitinase, acidic.5)
- il21 (interleukin 21)
- ly97.2 (lymphocyte antigen 97, tandem duplicate 2)
- ly97.3 (lymphocyte antigen 97, tandem duplicate 3)
- mhc2d8.45b1 (major histocompatibility complex class II d8.45b1)
- mhc2dab (major histocompatibility complex class II DAB gene)
- mhc2dbb (major histocompatibility complex class II DBB gene)
- mhc2dcb (major histocompatibility complex class II DCB gene)
- mhc2dgb (major histocompatibility complex class II DGB gene)
- mmp9 (matrix metallopeptidase 9)
- nefla (neurofilament light chain a)
- neflb (neurofilament light chain b)
- s100b (S100 calcium binding protein, beta (neural))
- si:ch211-226m16.2 (si:ch211-226m16.2)
